Organism: Homo sapiens
Source: DGIdb

Targets (5):
- KMT2A (lysine methyltransferase 2A): DTC
- MBNL1 (muscleblind like splicing regulator 1): DTC
- MEN1 (menin 1): DTC
- PTGDR2 (prostaglandin D2 receptor 2): inhibitor; ChEMBL, GuideToPharmacology, TTD
- TBXA2R (thromboxane A2 receptor): inhibitor; ChEMBL, GuideToPharmacology, TTD

Compound: RAMATROBAN
